Set: Breast Cancer_Mammary Gland Tissue_GSE1379
Species: Homo sapiens
Database: Harmonizome dataset GEO Signatures of Differentially Expressed Genes for Diseases
Study: GSE1379
Link: http://www.ncbi.nlm.nih.gov/geo/query/acc.cgi?acc=GSE1379
Set type: disease perturbation
Association: gene-disease associations by differential expression of gene following disease perturbation
Measurement: gene expression by microarray

Increased expression (300):
GMEB2, EIF4E2, MRPL36, CRX, PIMREG, ALDH3A2, ABRAXAS1, LAT2, FILIP1, HLA-C, C12orf42, FGFBP1, PRSS45P, MEG3, HIPK3, BMPR2, CINP, DNAJC9, RCOR3, GRM5, HMG20B, PABPC1, TEX14, STXBP5L, CLINT1,
ORC5, FABP4, TMEM59L, PLA2G12B, FEV, SMC4, PRRC2A, HDHD3, GIMAP2, ATP6V1E1, RPUSD2, POGLUT2, PAPOLG, UGT3A1, ANKH, VAC14, TARBP2, MYB, TRIM45, GOT1, MAPK8IP3, ZMIZ1, CCDC43, IFNG, OR3A3,
PACC1, RAI14, USP24, RASAL3, TBX5, DCAF10, TRH, CHST11, TM7SF2, NUB1, TXNL4A, AKAP14, MASP2, KCNK3, CCNB1, TAGLN2, MEFV, CRPPA, GRAPL, ZUP1, TAOK1, FLOT2, CX3CL1, MAFB, KIAA1958,
TBXAS1, SMAD3, CERCAM, GALNS, SIGMAR1, BCKDHB, ACAT2, PCDH18, ZCCHC2, MARK2, EIF3I, RAPGEF6, TSPAN14, NXPH1, RAB31, CSNK2A1, SIX4, DAG1, TPO, NUDT21, MOSPD3, KNL1, RNF34, THBS2, RBMS3,
PPP2R2C, SPATA4, CCL7, LMBRD2, WAS, KCTD19, POLG2, ING1, ANKRD2, CD320, ITM2B, FAABTP, ST6GALNAC5, RAB3C, PHOSPHO2, KLK10, SLC19A2, ATG2B, PALM2AKAP2, RCBTB2, ATP6V1B2, ADCY3, MRPS31, GCK, NAPB,
RPL6, USP15, NOSTRIN, TRIM4, ABCB1, HINT2, RBFOX1, ZNF48, CHRNA7, LTBP1, MAP2K7, ARL11, KLRD1, HLX, PPP1R10, SP110, SELENOI, DDX3X, ETV5, NDC80, KLK9, ATP6V0A4, RTN3, ICMT, RAD23A,
HCFC1, PDZK1, THSD1, GSTM5, MAP2K5, RAB39B, CAST, DOK3, STAU1, PRRX2, TNFAIP8, GCDH, EIF3C, PPP4R3B, ATP6V1C2, PTCD2, ATP6V1H, LIPH, PTPRM, SERINC1, MEIS3P1, GTF2F1, CCDC90B, BPIFA3, TERB2,
EIF5A, CD93, EFNA4, TNFRSF10C, LYNX1, SUB1, ATP1B2, DLX1, CHRM4, PLK3, ADAM10, NUDT5, MAPKAP1, CENPL, USP43, MYLK, GATA4, PARL, TSEN2, ARPC1B, ANKRD6, UBR4, REEP3, RNF150, CA2,
LOC153684, ARMC7, TBX15, WIPI1, AP2B1, LMOD1, CSTB, CD3D, SMG1, COX19, ATP2B1, EYA1, EXOC3L2, CIAO2B, TCF7L2, ZNF672, CRIP2, PHC1, MYH1, KRT73, CPA4, MNAT1, ACVR1, PQBP1, NMU,
BRF1, CCND2, NACA, PPP1CC, ITGB8, DISP1, VPS45, EPHX1, HEATR1, DHX34, GEN1, PAOX, SDAD1, IL2RA, LGI2, CABS1, ANTXR2, PLAGL2, LOC91450, SH3D19, ATP2C2, ALDOB, NCAM1, GEM, F13B,
ARMC10, RAB3D, OR4N2, NDUFS5, NRXN1, UBXN6, NUCLEOLIN, TTN, KLF7, ASB4, GBE1, FAT4, GRN, STOML1, ICAM5, GALE, B4GALT1, ATRX, GLP1R, ABCF2, KIAA0485, TRAPPC14, SNRPA1, TERF2, TUFM,
MGMT, GPR160, PHLDA1, HGSNAT, BCAS3, RGS1, CEP89, TRAPPC1, RNF130, TRMT6, IL36A, CHD1L, RNF220, PRR15L, TESK2, GALNT3, ZNF443, NPR3, ZNF71, SLC25A34, FLII, SCAMP1, TRADD, NIF3L1, FAM187B

Decreased expression (300):
CDH3, RNH1, PLXNA1, LNX1, KLK13, CCNL1, CD244, PGGHG, FKBP3, STX3, RAP1GAP, CENPN, PAK5, ERMAP, MZT1, DOK4, PSME3, ARVCF, TAFAZZIN, RNF181, NDUFC1, GPATCH3, GAS2, NCAPD2, POU3F4,
BGN, ANTKMT, DMD, COL2A1, SBDS, POLR2K, TEKT5, NCF4, MAN1A1, TMEM38B, LRRN4CL, IREB2, SNX32, ITGA8, COQ7, SRGAP3, STMN1, MYH2, CCKBR, MUC16, FAM110A, HNRNPH1, MXD4, TM9SF4, C8orf82,
ZBTB24, ACO2, ZNF622, DCTN2, BNC1, ELMOD2, COL4A6, VIPAS39, UMOD, FMNL3, RPL23A, BPNT1, GTF3C5, EBF3, CTDSPL, RASL12, SLC5A1, PSTPIP1, GLIPR2, NCK2, ERBB2, B3GALT1, ADNP2, HLA-DMB, SLC16A10,
PCNX4, OPRL1, ELL, FIRRM, IQGAP2, DCTN4, PPP1R15A, CDC27, KCNE3, CHUK, COPS7A, VAV3, RAD18, FAM215B, PRDM15, EIF1B, PTCH1, PABPC4, MYO10, SGPL1, BTRC, DNASE1L2, H1-8, FOS, HR,
SLC2A10, LYPD8, THUMPD1, DLK1, MNX1, PLCB1, SCAMP3, ODR4, MAML3, MARVELD3, CDC42EP1, MEOX1, SV2B, AGBL4, PEAR1, CHN1, SATB1, HIF1A, MBD5, GLYATL2, ASPHD1, PRDX1, EGFL7, NFYB, NADK,
CDK1, ADORA3, PLEKHA1, TLR8, PRL, IL10, ALDH1A1, NR0B1, ABHD13, RAD52, MYH6, DNAJC14, GSDMD, PGCKA1, S100A2, SLC68A1, ZNF184, LMX1A, RAB14, SPARC, PTAR1, SGK2, NLE1, LCLAT1, NFIL3,
AEBP1, SLC2A3, IQSEC2, RNF149, ATG4B, PIANP, TUBB1, PLXNA3, USP39, DLX4, PDCD11, TSSC4, CCNY, MAP1LC3B, RAB34, RFK, FAIM2, GNRHR, ANP32B, CNBP, CA12, EVL, RBPMS, ZDHHC20, CCL23,
PCYT1B, KIAA0319L, SHOC2, PADI2, RHOH, YJU2, SHC3, TBX22, BECN1, ALAS1, HDAC1, DDX20, RBM27, MAP3K12, DNAJC5, NFKBIE, TBC1D27P, LINGO3, ADIPOR1, NPHP1, PPP1CA, TEX22, LRRTM2, EXOSC3, RHOA,
SLC20A1, ASXL3, MAP3K11, STEAP4, CMAS, CDC25C, CPLX2, RAB6C, SHC1, CNST, MZT2A, LYSMD4, SBNO1, GANAB, CHD7, TRO, SDF4, IFIH1, SESN2, ARL4C, STON1, SUPV3L1, CNFN, ATP8B1, GRAMD1A,
STAM2, MMP15, NOXO1, GPR85, LZTFL1, TSSK1B, LAMA5, SULT4A1, MGA, ZDHHC21, TRIO, SLC25A26, LINC00158, TDRD3, ABCG5, SIX5, N4BP2L1, OR52J3, RAB3B, RRP1B, TTLL8, MCF2L, MYO5A, ZNF85, MOCS3,
DCLRE1C, RAI2, NISCH, SLC66A1, SLC18A2, PIH1D1, G2E3, ROPN1L, ITGAD, FNDC10, CSNK1G3, CA4, INPP5F, OLFML3, CCDC91, DNAJC8, PPP1R12A, SCGB3A2, CSTF3, CHD3, CLCF1, SH3YL1, TBC1D17, CYBA, ANGPTL6,
NNAT, SEC61A2, PGM1, DNAJB13, FSCN2, CFAP206, SYT1, CHMP1B, CHRD, DMBT1, CDC37, KCTD7, PDGFA, WDR59, UBA2, ECT2, ZDBF2, DPYS, GBP4, PPP1R1C, MORC4, TMEM121, DTYMK, EOMES, PABPN1L
